Gene list: pcp
Species: Homo sapiens
Database: Harmonizome dataset GeneRIF Biological Term Annotations
Set type: biological term
Association: gene-biological term associations from literature-supported statements describing functions of genes
Measurement: association by literature curation

Genes (8):
DACT1, BMP1, FZD6, CELSR3, WNT5A, RAB8A, VANGL2, RYK
